# I2 neuron(WBbt:0003645)

Organism: Caenorhabditis elegans
Source: WormEnrichr library Anatomic Associations WormBase 2018
Set type: genes associated with an anatomical structure

Genes (19):
alr-1, unc-103, dop-4, ric-19, flp-15, srab-4, ntr-1, prdx-2, rig-1, nlp-3, npr-22, ceh-34, pnc-1, ser-7, rig-5, unc-47, nlp-8, gur-3, eat-4
